H3K36me3 megakaryocyte mm9 (part 1 of 2)
Mus musculus, Enrichr library ENCODE Histone Modifications 2015

Set type: genes marked by a histone modification in a cell type, from ChIP-seq
Resource: http://genome.ucsc.edu/ENCODE/downloads.html

Genes (3028):
Nprl3, BC022687, Tbx6, Tmem150a, Gtpbp8, Mtcp1, Zfp592, Or52k2, Pear1, Tspan14, Fbxo2, Slu7, Tap2, Gm6548, 4632427E13Rik, Kbtbd4, Acly, Slc25a36, Prmt3, Plrg1, H2-T10, Hinfp, Cd244a, Atrn, Timm8b,
Txk, Rplp1, Cstf2, Tacc1, Ccnb1ip1, Acadvl, 1700084E18Rik, Abhd17b, Ccdc159, Odad1, Gstp2, Lrriq3, Gm9776, 9230114K14Rik, Foxj2, D430020J02Rik, Treml1, Pygo2, St3gal1, Tubb2a-ps2, Tmem120a, Sh3glb2, Dmxl1, Or2o1, Rtn4r,
Abhd16a, Rpl14, Nsmce2, C8g, Foxred1, Nfx1, Xrcc6, Gm19557, Elf1, Mrpl34, Snora26, Sec13, Fus, Mir451a, Rbm15b, Cers4, Mir3074-2, Atp5f1c, Zfp830, Mir1190, Mon1a, Impdh1, Gm7694, Tdp2, Nadsyn1,
MIR3096B, Mtor, D330023K18Rik, Tprg1l, Or2y17, Zfp629, 1700102P08Rik, Pak2, Rps15a-ps4, Psmc2, Iffo1, Vps51, Actg1, Zscan2, Commd1, Dnajc7, Cox7a1, Samhd1, Med8, Snx3, Cyfip1, Atf1, Igsf6, Dxo, Trex1,
Tspan18, Snord23, Acp4, Lamtor3, Ids, Col11a2, Zbtb9, 1110004F10Rik, Safb, Rhob, Commd5, Neurl2, Psmd6, Slc3a1, Ormdl3, L3mbtl1, Plekhm1, Rogdi, Wsb1, Rpl37, Vamp5, Foxk1, Rpl22, Gucy1a1, Mir200c,
Fam89b, B9d2, Klhl11, Rsph9, Atg16l1, Rbm41, Nron, F7, Pheta1, Vav3, Armc1, Atn1, Nav1, H2az1, Amdhd2, Fsbp, Slc25a32, Eml2, Haus3, Ifitm3, Gm15708, Zfp36l2, Tmem273, Parl, Adig,
Dglucy, Cnr2, Fem1al, Rpl7a, Gm6682, Parp4, Usp21, Vps37a, Acp2, Trappc6b, Fchsd1, Tmsb4x, Tubgcp6, Pdcd6ip, Ccne1, Spidr, Vamp3, Adam1b, Coro7, Slc16a6, Masp2, Gm15706, Cuedc1, Tfpi, Zfp551,
Cep192, Snord42a, Nfkbib, Zfp696, Zfp750, Nhlrc2, Rraga, 1700110K17Rik, Msantd4, Papolg, Rmnd5b, Rps9, Kcnk4, Mir133a-1, Nbeal2, 4933411E08Rik, Ppil3, Nfya, Psmd4, Shprh, Gcnt7, Arhgef4, Klf2, Zscan22, Akr7a5,
Tnip1, Ttc14, 4930549G23Rik, Atf7ip, Atxn3, Usp35, Atf6b, Net1, Ythdc1, Gda, Slc25a16, Gm15421, Dnaaf8, Snord52, Rilp, Klhl10, Tomm7, 9030204H09Rik, Kri1, Mcph1, Sh2b3, Mir467f, C87436, Il1bos, Csf2ra, Perm1,
Tgoln2, Gm10941, Lrrd1, Mir804, Bcl9l, Sla2, Plxnb1, Trappc6a, Rbm43, Chd2, St6galnac6, Gm16548, Mir15a, Tap1, Iqub, Zfp445, Ap3b1, Atp8b3, Gm16845, Acad8, Tcap, Bnip3l, Mtmr12, Rtcb, S100g,
Zcchc17, Arrb1, Gsn, Mtap, Plxna4os1, Tmc4, Socs6, Pou6f1, Zfp668, Lmln, Tnk2, Abcg4, Trak1, Klhl9, Gmeb2, Srpk3, Tpr, Utp25, Ube2b, Agrp, Msrb1, 6820408C15Rik, Zfp628, Fam13b, Gpt,
Dnal4, Mir3057, Rpia, Rbmx2, H4c17, Cdkn1a, Tmem179b, Fcsk, Gadd45a, Epb41, Snora24, Vmp1, Gm16675, Ndufaf2, Slc2a4rg-ps, Haghl, Slc22a13b, Dhfr, Gm16973, Rrh, Mir5116, Whamm, Ctxn1, Ube2a, Psmb9,
Map3k11, Ptpra, Tgoln1, Tpcn2, Spata32, Hdac6, Prr13, Mir3082, Ppie, Acox3, Efcab9, Marchf2, Cep295, Praf2, Lrrc47, Pofut2, Gskip, Cdca5, Rabggtb, Cat, Snai3, Ccdc71, Rplp2, Tsr1, Nlrp6,
Mir322, Bricd5, Rpl10, Syne1, Magee1, Champ1, Abcf1, Maml1, Arl4d, Gm15471, Dmac2, Zxdb, Adck1, Ascc2, Nsfl1c, Csnk1d, Gm10814, Gba2, Faap20, Mir3061, Vps11, Zbtb22, Mir301b, Myo1f, Apaf1,
Gmpr, Prmt2ip, Camk2g, Zc2hc1b, Vasn, Tbc1d2, Prr12, Mir3100, Psmc5, Slc25a39, Slfn10, Pgghg, Zfp800, Fto, Mavs, Mir1953, Elp6, Kctd5, Oser1, Rpl8, Rps2, B930059L03Rik, Rpsa, Adora2b, Nr3c1,
Cycs, Ctdnep1, Dmac1, Lztfl1, Gm16938, Haus6, Snrpd2, Heatr5a, Atg4b, Haus5, Slc25a12, Slc9d1, Ttc7, Ndufb11, Snx2, Armc6, Poglut1, Tubgcp3, Nfe2, Vps37c, Tedc1, Bltp2, Sec61b, Mir684-1, Tollip,
Scn1b, Iqce, Zfp956, Specc1, Fancd2, Ubl5, Zfp598, Stoml2, Pomgnt1, Ddx59, Sar1a, Rnf215, Dlst, Emc4, Neurl3, Trim17, Yipf1, Lactb2, Dnase1l2, Rmnd1, Rragc, Kcnk6, Nfkbie, 6330407A03Rik, Mir877,
Tecr, Jarid2, Hacl1, Comtd1, Hexim2, Cdc5l, Pgam2, Ptp4a2, Pkig, Accs, Ccdc186, Higd1a, Lamtor2, Garin5a, Gfm1, Camk2n2, Fndc9, Rpl30, Gpi1, Lcor, Kmt5a, Hmox1, Tomm5, Adora3, Slc17a5,
Rnf214, Mir3087, AI987944, Bbs10, Hp, Mtch2, Gtse1, Cyb5d1, Psmc3, Man1a, Hif1an, Emc10, Cnbd2, Tmco1, Ndufaf8, Tpcn1, Mir365-1, Traf4, Mllt6, 1110006O24Rik, Cptp, Ly6g6c, Hnrnpul2, Tmem204, Rpl34,
Myo9b, Tbr1, Zfp780b, Nek3, Angel2, Ndufa10, Xbp1, 4833417C18Rik, Mcm8, Nudcd1, Slc25a25, Nanos3, Rps6, Mir144, Pop7, Stradb, Adprh, Atad3a, Gm10731, Cyp2t4, Atp6v0a1, Flot2, Bcl2l13, Erlin1, Khdc3,
Adcy4, Ccdc90b, Il4ra, Ly6g5b, Rxfp4, Mef2d, Fbxw2, Sgo1, Haus7, Pex12, Smarcal1, Micos13, Adcy9, Tubgcp4, 9130401M01Rik, Amh, Tubgcp5, Ccnd3, Zfp740, Cimip2a, Nrbp1, Slc66a3, AI504432, Rbm42, Ykt6,
Jak3, Adnp, Timm21, Rex1bd, Fscn3, 2210416O15Rik, Il11ra1, Slc25a2, Fan1, Prkd2, Hal, BC016579, Uqcr10, Mir503, Uqcr11, Nsmce1, Vps33a, D8Ertd738e, Cdc16, Ranbp10, Airim, Prob1, Hadhb, Cfl1, Hmga1b,
Gtpbp2, Ndufab1, Zfp652, Lysmd1, Itgb1bp1, Myo1g, Cd27, Wdr3, Prr3, Cops4, Tsnaxip1, Camkmt, Dtnbp1, Trmt1, Llph, Ddx10, Hoxa5, Zbtb12, Sphk2, Hlx, Anapc1, Gm16796, Ccdc121rt3, Spmip10, Vdac3,
Cyba, Mtrf1l, Pin1rt1, Oxld1, Vamp8, Bub1b, Cd151, Mapda, Prrt2, Cdca4, Mir5103, Hes6, Il12rb1, Yipf3, Ddx18, Cad, Hint1, Gm9199, Arpc3, Rbm10, Il6st, Tpst2, Agfg1, Dbil5, Zfp933,
Mir27b, Cfap410, Pld6, Gga3, Mau2, Prkcd, Cdc37, Nit2, Usp18, Dvl2, Zdhhc3, Anapc2, Commd2, Rsrp1, Mir3572, Mzt2, Btbd9, Fuom, Tmem183a, Nagpa, Wdr5, Sult1a1, Tmprss12, Cd226, Mpeg1,
Mlst8, Entpd4, Wdr6, Cracr2a, Mapre1, Ubb-ps, Zfp709, Foxp1, Troap, Ntpcr, Unc50, Elf2, Crtc1, Tor1aip2, Sebox, Ubr4, Mbtps1, Hyi, Dlat, Slc25a22, Prkca, Rcor1, A530013C23Rik, Snord96a, Cpsf7,
Pabpn1, Sumf2, Zfp939, Vps52, Zfp646, Snord35a, Gfod2, Tk2, Pced1a, Lactb, Psmg3, Rps27rt, Tk1, Ppih, Marf1, 0610030E20Rik, Spcs3, Tbc1d7, Kdm6b, Zfp768, Creb1, Fes, Camkk2, Efhd2, Mir302b,
Nploc4, AK010878, Card19, C4b, Donson, Snord16a, D5Ertd579e, Zfp784, Gpr146, Klf6, Ngly1, Gucd1, Brwd1, Trpt1, Snora69, Glb1l, Faiml, Klhl23, Klhl6, Psme3, Gak, Aup1, Apba3, Mul1, Gimap5,
Hgs, Daglb, Mtg1, Fnbp4, Rabepk, Smarcd1, Plekhm2, Ythdc2, Fen1, Saal1, Axin1, Pkn3, Mcm3, Fech, Snord7, Fam217b, Zfp948, Iqck, Yy2, Slc16a1, Acot11, Lrp12, Hpf1, Mir1962, Sec24c,
Rlf, Dazap2, Rai14, Socs4, Lrrk1, Irgq, Tapbp, 1700034P13Rik, Znf41-ps, Ager, Mtf2, Mdm2, Ganab, Rin3, 1700048M11Rik, Ubiad1, Ghdc, Ttc21b, Sltm, Crtap, Matk, Mknk2, Commd8, Vcf1, Eme2,
Ankrd48, Plscr2, Sfxn1, 2900009J06Rik, Fbxw17, Tmem184b, Rpl11, Dlg1, Bsg, Btf3, Acat3, Lyrm2, Slc31a1, Gfer, Atg16l2, Plek2, Psme2, Txnrd2, Psmb2, Blvra, Snora31, Gm20605, Slc6a6, Fut7, Zfp687,
Slc22a23, Tchp, Prr11, 4933431G14Rik, Qng1, Fam162a, Snora20, Apeh, Lasp1, Rif1, Camk1, Pop1, Vapb, E130310I04Rik, Gaa, 1700001G11Rik, Erln, Ifi30, Snora7a, Entrep3, Plscr1, Kdelr1, Sh2b1, Kcna3, Pgam5,
Vps35, Coasy, Baz1b, Pebp1, St3gal2, Tirap, Cpeb4, Ubn1, Tmem256, Mm2pr, Rsph14, Cdc26, Parp9, Snora16a, Zfp771, Arrb2, Klf7, Mitd1, Tti2, Dhx8, Arl10, Gzmm, Apip, Zfp574, Armc10,
Mapk1ip1, Tacc3, Pip5k1b, R3hcc1, Jhy, Urgcp, Timmdc1, Fkbp15, Snora81, Abcd1, Zfp74, Fbxo6, Tyrobp, Rab40c, Xrcc3, LOC547349, Csnk1e, Slc25a19, Ormdl2, Hyal3, Rpl41, Psmd2, Dhrs3, Icmt, Zfp871,
Gimap8, Tars3, BC051537, Zbtb3, Smc3, Mpc1l, Snw1, Gp9, Rpp25l, Pwwp3a, Ube2f, Ttyh2, Clec9a, Smim12, Lars2, Cnot9, Mir3068, Gm16287, Mir103-2, Or7e165, Fadd, Tm2d2, Tmem126b, Apon, Clcn4,
Tars1, Amelx, Lzts2, Smc4, Mir3101, Cyb561d2, Aldh9a1, Tbc1d1, Bfar, Snf8, Coxfa4l2, Ifitm6, Zfp703, Rbm38, Psme1, Hmg20b, Mbd4, Bcl2l15, Uba6, Saxo6, R3hdm1, Spata2l, Zfp746, Ap2a1, Wwp1,
Oxnad1, Ube2c, Tmem63b, Xrcc1, Matn1, Plec, Pip5kl1, Micall1, Jak2, Ube2m, Zfp825, Slc5a5, Coq8b, Mir130a, Fastkd5, Chad, Bltp3b, Ccnb1, Uba3, Cd93, Rep15, Ube2z, Mon1b, Ube4a, Atg9a,
Pcolce, Prkrip1, Ndufaf5, Erg28, Aoc3, Cyp26c1, Msh2, Mir107, 4933440J02Rik, Tfb1m, Ears2, Fdxr, Ubl4a, Cct6b, Rbm22, 2510002D24Rik, Fam209, Particl, Msh3, Snord32a, Gar1, Adprm, Rngtt, Rps15a-ps6, Ube3b,
Bub3, Smim18, Psmd5, Scarb2, 4930520O04Rik, 1700034J05Rik, U2af1l4, Mto1, Prmt6, Syk, Reep2, Ptpn1, Tubb2a, Psmb8, Zfp748, Emc6, 1810030O07Rik, Copg1, Lmf2, Mapkapk3, Gdpd3, Armc5, Apbb3, Tmbim1, Cep290,
Snora17, Agpat1, Zfp992, Fam32a, Angptl7, Zfp959, Ifrd2, Vps45, Gpr18, MIR3096, Mir1a-2, Ermard, Ormdl1, Sord, STRA13, Moap1, Slc25a40, Msmp, Srgap2, Vti1a, Ankmy2, Nkx6-2, Mtrr, Agl, Sema4d,
Midn, Chchd1, Marchf7, Mirlet7d, Ubfd1, Pspn, Jmjd8, Cd2bp2, Mir186, Lgals6, Mir3062, Gnl3l, Mir1982, 6330418K02Rik, Tal1, Ell3, Cpsf3, Unkl, Map9, Nhp2, Dis3, Fcer1g, Fam229a, Mbd2, Cnpy4,
BC005624, Tango2, Gm14023, Plekho2, Xpa, Septin11, Psma7, D330050I16Rik, Mat2a, Unc45a, Lrrc4, Mdc1, Nap1l5, Saxo2, Tmem79, Tmtc3, Fastkd3, Pfkfb2, Mir3060, Cnnm3, Utp11, Gm9054, Rbm45, Mfap2, 4930594C11Rik,
Mbd6, Snora43, Nfkbid, Ptprcap, Gatc, Sumo1, Hexim1, Ilk, Mgat4a, Ttc1, Plek, Cyb5b, Ifitm5, Acadm, Cbfa2t3, Gm9961, Kif3a, Acadl, Guca1b, Ptrhd1, Txnl4a, Aff1, Crtc3, Tspan32, Ppp2ca,
Cdca2, Mst1, Acad9, Adrm1, Hras, Osbpl7, Hhex, Ankle2, Ttc36, Itpripl1, 3110056K07Rik, Spmip1, Ttc9c, Strada, Reep3, Gba1, Ccna2, Rrn3, Obi1, Prr22, Zfp788, Fam43a, Tfpt, Coq10b, Tnk2os,
Zyx, Ubr5, Smim33, Prkar1a, Mir26b, Add1, Heatr5b, Qpctl, Bud31, Ppox, 9530082P21Rik, Snora30, Ankrd13a, Rps5, Cldn20, Rbm19, Snora33, Prcc, Aspscr1, Stmn1-rs1, Plpp3, Atg5, 3110001I22RIK, Cebpg, 1110019D14Rik,
Triap1, Adhfe1, Cpeb2, Tent5d, BC024978, Ppil4, Entpd6, Herpud1, Snord11, 4930447N08Rik, Fbxl6, Hba-a2, Psmf1, Trmt5, Lsm14b, Mcm2, Psmd7, Fyb1, H2-K1, Itpkc, Zrsr2, Ap1ar, Psma1, Sppl2a, Mafk,
Usp36, Pip5k1c, Ppif, Cdc45, Rsad1, E030024N20Rik, Cyc1, 1700056E22Rik, Usp20, Rpl31, Mir3097, Cfl2, Rbis, Eny2, Rpl28, Snora64, Lysmd4, Tmem167b, Tbc1d10c, Kpnb1, Eras, Atp5f1a, Zdhhc7, Gtpbp4, Atp6v0d1,
Setd2, Zwint, Grhpr, Slpi, Atg13, STXBP3A, Arl8a, Slx1b, Tfdp1, Nudcd3, Arhgap5, Smtn, Ggn, Pdxdc1, Catsperg1, Zfp593, Treml2, Pstk, 1700034H15Rik, Col20a1, Oxct2b, Spata24, Trim12c, Klhl24, Zfp568,
Zfp605, Ndufa13, Snord22, Vti1b, Nudt14, Pla2g4b, Rpl23, Rasl10a, Tubgcp2, Dcun1d1, Zfp958, Neu3, Pars2, 4933412E12Rik, Smg7, Adh5, Nudt16, Phospho2, Rpa2, Usp11, Sprn, Parp1, Nudt17, Mir3065, Mir7-1,
Vps29, Pls1, Bcl3, Il2rg, Hira, Ndfip1, Rbm34, Zfp622, Ppa1, Tfb2m, Paox, Vps37b, Ckb, Fxn, Adarb1, Mdh2, Fam20b, Htatip2, Hs1bp3, Foxm1, Mir3075, Jun, Rcor2, Bcr, 6330409D20Rik,
Zmiz2, Rab33a, Esyt1, Msh6, Adora2a, Ric8a, Ptpre, Col10a1, Zfp672, 3830408C21Rik, 5730408K05Rik, Nfkbia, Pias4, Iscu, Eef1b2, 1700125H03Rik, Zfp280d, Gdpgp1, Rpa3, Snap23, Pde6g, Birc5, Ythdf2, F630206G17Rik, Zfp688,
Pdrg1, Zfp868, Fchsd2, Slc17a9, Nfs1, Pard6a, Marchf8, Snord34, Npm3, Zfp865, Morc2a, Ntmt1, Dapp1, Grina, Rab25, Gal3st2b, Maea, Mtch1, Psap, Acat1, Mir345, F5, Mafg, Gadd45b, Mgat2, Mta1,
Fkbpl, Ankrd13c, Tmem205, Actb, Snora15, Or55b10, Ppil2, H2-T23, Mterf1a, Fbxo9, Smc2, Cdc20, Ubqln2, Psma2, Bcl10, Zfp747, Tpbpa, Dhrs1, Thumpd3, Spata6l, Sppl2b, Rps15, Ttc4, Fbxl3, Naglu,
Mir101b, Abhd17a, Rpl32, Nup160, Pithd1, Lamtor4, Mirlet7g, Ttyh3, Capn15, 1700012D01Rik, Sdf2l1, 4930479D17Rik, Snord57, B130006D01Rik, Gm6568, Gimap1, Parn, Ipo4, Phf23, Slc16a4, Chp1, Ttf1, Nfu1, Il18rap, Tut1,
Fam151b, Slc30a7, Mylpf, Gpaa1, Ipp, Utp14a, Gyg1, Tonsl, Shmt2, Gm4489, Emc1, Trappc3, Plpp5, Sharpin, Zbtb6, Zfp961, Twsg1, Rpl26, Ttc19, Slc18a2, Smdt1, Prr14, Repin1, Zfp637, Cuedc2,
Ythdf1, Nfix, Myo18a, Cebpb, Avpr2, Klhl36, Atg2b, Tmem170b, Bysl, Gsr, Mir700, Men1, Ticam1, Ccdc191, Kbtbd6, Aff4, Miso1, Smc5, Smim26, Zfp607a, Syne4, Nmur1, Abcf2, Gm12359, Hdac5,
Pnisr, Catsper2, B4galt2, Copg2, Spata25, Mir3058, Cpeb3, Fdx2, Wdr45b, Vrk3, Bmi1, Zbed4, Nr1h2, BC029214, Slc26a11, Trmt61a, Armcx5, Rbm8a, Il10ra, 9430083A17Rik, Cfap70, Kpna6, Snora41, Plgrkt, E030018B13Rik,
Mapkapk2, Pgpep1, Rbm39, Ppp4r1l-ps, Ppm1b, Gm2011, Rprd1b, Zfp644, Park7, Socs3, Ccrl2, Oscp1, Snora19, Tasor, Eef1akmt1, A630095N17Rik, A630089N07Rik, Sac3d1, Siah1b, Akap5, Smim15, Cops8, Bet1, Chd4, Sapcd1,
Ercc6, Cyb5r3, Bahcc1, Ube2h, Ube2o, Irf7, Gm19897, Cks1b, Gm20300, Frey1, Spcs2, Cdca7, Zfp579, Plekhn1, Ly6g6d, Scarb1, Med9, Ntan1, Klhl17, Mir3066, Sigmar1, Armcx3, Rpf2, Chst14, Endov,
Slc25a11, Cdan1, Zfp747l1, Cpt1c, Mir3074-1, Actl10, Acads, Zfp963, Eef1e1, Fastkd1, Zw10, Bbc3, Tmem131l, Mir671, Myo15a, Rnf225, BC003965, BC090627, Rnasek, Or55b4, Fam110a, Nudt21, Zdhhc9, Rab40b, Mob3c,
Coa7, Aifm3, Zfp664, Snora21, Plekha4, Snora70, Cxcl16, Smg9, Spata33, Ccdc116, Cdc23, Diras2, Eef1a1, Rpf1, 9130221H12Rik, Zranb1, Gp6, Ppp1r8, Fbxw11, Myl6b, Tedc2, Ubap1l, Xpc, Insig2, Amotl2
